C1orf167-AS1
Homo sapiens, Enrichr library lncHUB lncRNA Co-Expression

Set type: genes whose expression correlates most with the named gene across public RNA-seq samples
Resource: https://amp.pharm.mssm.edu/lnchub/

Genes (100):
AAMDC ADAM29 ADGRB2 ADPGK AFF3 AGTR1 ATP6AP1 ATRIP BMPR1B C1orf167 C2CD3 C5AR2 CACNB2 CCDC74A CCDC74B CELSR2 CHAD COX6C CPB1 CT62 DCPH1 DEGS2 DNAJA4 DNAJC12 DTL
ELP2 EMSY ENPP5 EOLA1 EOLA2 ESR1 EVA1B EVL EXOC2 FSIP1 GATA3 GREB1 GVQW3 HDGFL3 HOMER2 HUS1B INSYN2A IRX5 KAT6B KCNC2 KCNJ3 KDM4B KIF12 KLHL35 LMX1B
LRP2 MAGED2 MAST4 MBOAT7 MLPH MNMIP1 MRPS30 MZT2B NBPF4 NBPF6 NHERF1 NLK OR5W2 PCP2 PEX5L POLD3 PPM1J PPME1 PROP1 PRSS23 PTP4A2 PTPRQ RGL2 RMND1 RNF169
ROBO2 RTN4RL1 SHANK2 SIAH2 SIN3A SLC19A2 SLC39A6 SLC49A3 SLC7A2 SPCS2 SPO11 SUSD3 TBC1D9 TCN1 THSD4 TMED3 TRIM3 TSPAN13 TTC39A USP35 UVRAG XBP1 XRRA1 ZFYVE19 ZNF497
